Curated Gene Ontology annotations of one organism
Evidence codes: ISS sequence or structural similarity

protein histidine kinase activity (molecular function, GO:0004673)
- walK (Sensor protein kinase WalK): enables, ISS

Organism: Mammaliicoccus sciuri
